sodium:chloride symporter activity
Drosophila melanogaster, Gene Ontology annotations

Enables the transfer of a solute or solutes from one side of a membrane to the other according to the reaction: Na+(out) + Cl-(out) = Na+(in) + Cl-(in).

Identifier: GO:0015378
Parent terms: is a monoatomic anion:sodium symporter activity; is a chloride:monoatomic cation symporter activity
Child terms with annotated genes: dopamine:sodium symporter activity (1); gamma-aminobutyric acid:sodium:chloride symporter activity (1); serotonin:sodium:chloride symporter activity (3); sodium:potassium:chloride symporter activity (2)
Aspect: molecular function
Evidence codes: IEA electronic annotation

Genes annotated directly (1):
- DAT (Dopamine transporter): enables, IEA

Further genes annotated to more specific terms (6):
NKCC SerT Gat prt Ncc69 Vmat
